Phenotype: resistance to chemicals: decreased (furfural)
Species: Saccharomyces cerevisiae S288C
Database: Saccharomyces Genome Database phenotype annotations
Parent terms: is a resistance to chemicals: decreased

Genes whose perturbation gives this phenotype (5):
- GND1 (phosphogluconate dehydrogenase (decarboxylating) GND1): null, classical genetics PMID:16222531; null, classical genetics, growth inhibited relative to wt in the presence of 10-20 mM furfural using spot assays, reduced grow PMID:38708451
- RPE1 (ribulose-phosphate 3-epimerase RPE1): null, classical genetics PMID:16222531
- TKL1 (transketolase TKL1): null, classical genetics PMID:16222531
- VMS1 (Vms1p): null, classical genetics, very high sensitivity to furfural PMID:38159116
- ZWF1 (glucose-6-phosphate dehydrogenase): null, classical genetics PMID:16222531; null, classical genetics, growth inhibited relative to wt in the presence of 10-20 mM furfural using spot assays, reduced grow PMID:38708451
